Organism: Homo sapiens
Source: Harmonizome dataset CCLE Cell Line Gene CNV Profiles
Set type: cell line
Association: gene-cell line associations by copy number variation of gene across cell lines
Measurement: copy number variation by microarray

High copy number (1034):
FLJ44635, RTL5, GLT1D1, PIN4, LOC100128554, ERCC6L, LOC440117, LINC00944, LINC00943, SLC15A4, RPS4X, TMEM132D, MIR3612, PEBP1, RFC5, WSB2, VSIG10, CAMKK2, RSRC2, TESC, CITED1, MAP1LC3B2, ANAPC5, LINC00939, KNTC1,
KDM2B, P2RX4, LINC02393, HNF1A-AS1, HPD, TMEM132B, LRRC43, RNFT2, P2RX7, DIABLO, HCAR3, HCAR2, HCAR1, CLIP1-AS1, NOS1, MIR620, VPS37B, IL31, DENR, SETD1B, PSMD9, HRK, SPRING1, C12orf43, RNF34,
B3GNT4, MORN3, ORAI1, BCL7A, LINC01089, CCDC62, TMEM120B, MLXIP, RHOF, ZCCHC8, AACS, MED13L, OASL, CLIP1, LINC00173, HNF1A, FBXO21, MIR4472-2, VPS33A, CFAP251, HIP1R, MIR5188, UBC, RFLNA, SCARB1,
ZNF664-RFLNA, ABCB9, MIR4304, ARL6IP4, OGFOD2, PITPNM2, TAOK3, SRSF11, LRRC40, NKX6-2, LINC01168, ZNF511, TUBGCP2, SPRN, ADAM8, VENTX, MIR202, KNDC1, UTF1, CALY, MIR3944, FUOM, PRAP1, ECHS1, ADGRA1,
INPP5A, PAOX, CFAP46, LOC399715, FBH1, ANKRD16, IL15RA, MIR3155B, MIR3155A, RBM17, GDI2, IL2RA, LRRC7, NPS, INSYN2A, PFKFB3, VIRMA, MIR378C, SORCS3, SCART1, CYP2E1, LINC00700, MPHOSPH9, CDK2AP1, LINC00507,
ATP6V0A2, MTRFR, MIR1178, DHX37, KSR2, PRKAB1, LOC100507091, TMEM233, CCDC92, HSPB8, LINC00934, DNAH10, C10orf90, DPYSL4, LINC02870, LINC01164, BNIP3, PWWP2B, PPP2R2D, STK32C, LRRC27, TEX36-AS1, TEX36, FANK1, DIP2C-AS1,
MIR5699, ASB13, BICDL1, CIT, TMEM236, AKR1C8, CALML5, UCN3, CALML3, TUBAL3, NET1, AKR1C3, KLF6, RPP38, RPP38-DT, ACBD7, OLAH, PPIAP30, MINDY3, TASOR2, PITRM1-AS1, PITRM1, ADAM12, ECHDC3, USP6NL,
LINC00710, SFTA1P, CELF2-AS2, ACADS, IDI1, IDI2-AS1, MKI67, LINC00200, IDI2, GTPBP4, FOXI2, WDR37, MGMT, CUBN, NCOR2, LINC00705, AKR1E2, MANCR, AKR1C6P, PXN, PLA2G1B, MSI1, SIRT4, GCN1, PXN-AS1,
RPLP0, MIR4498, RAB35, COX6A1, SPPL3, ADARB2-AS1, EBF3, MIR4297, CTAGE7P, C10orf143, GLRX3, CLRN3, PTPRE, ST8SIA6-AS1, HACD1, TRDMT1, UPF2, PROSER2-AS1, PROSER2, AKR1C1, AKR1C2, ADARB2, TMEM132C, VIM, ZNF664,
NLGN3, RILPL1, RILPL2, GCNA, GDPD2, OGT, TMED2, CXCR3, ARR3, LOC100132741, KIF4A, LINC00891, DLG3, NONO, FOXO4, DDX55, SNX12, KMT5A, ITGB1BP2, IL2RG, MIR676, BRI3BP, MIR3908, OTUD6A, MED12,
GJB1, CXorf65, PDZD11, SBNO1, P2RY4, RAB41, INGX, AWAT1, AWAT2, SNRNP35, ZMYM3, SRRM4, SFMBT2, ITIH5, PRKCQ-AS1, JAKMIP3, UROS, FLJ37035, MMP21, LOC283038, AKR1C4, MIR4484, DHX32, BCCIP, NMT2,
PRKCQ, FAM171A1, ITGA8, PHYH, MCM10, UCMA, OPTN, CCZ1B, PFKP, CDNF, SUV39H2, HSPA14, PRPF18, MIR1265, BEND7, NUDT5, CELF2, MIR4700, UNC119B, MLEC, MIR4480, RSU1, EDRF1, DOCK1, COQ5,
RNF10, DYNLL1, NRAV, CABP1, GATC, TRIAP1, SRSF9, POP5, LOC283070, LMBRD1, DCLRE1C, ZMYND11, TEX11, TAF1, EIF2B1, ST8SIA6, EDA, FRMD4A, ITIH2, KIN, ATP5F1C, TAF3, GATA3-AS1, GATA3, LARP4B,
PRDM14, FAM107B, CDC123, MTG1, RIMS1, LOC100505718, CAMK1D, CCDC3, COL9A1, COL19A1, MEIG1, DIP2C, GTF2H3, DGAT2L6, LOC286189, MIR548H4, LINC00701, SEPHS1, LINC00707, FRG2B, FAM135A, TCERG1L, EYA1, KBTBD8, IGBP1,
SLC7A3, C8orf34, LOC286190, TRAM1, LACTB2, NCOA2, XKR9, LRRC39, TRMT13, SLC25A51P1, OGFRL1, SDHAF4, SLCO5A1, MMP26, OR51L1, OR52J3, CCDC60, STAM, LINC00472, MIR30C2, MIR30A, C1QL3, SULF1, HBS1L, TCTN2,
CLCC1, SMAP1, MSC, TRPA1, PTER, B3GAT2, GLG1, LOC392232, DBT, OR52I2, OR52I1, TRIM68, OR51G2, OR51G1, OR51T1, OR52K1, OR52K2, OR51F2, OR52R1, OR51F1, OR51S1, FBXW8, OR51A7, CTRB2, ZFP1,
LDHD, LOC100132891, WDR59, CFDP1, CPNE3, RFWD3, MLKL, FA2H, OR52M1, DNAJA1P5, OLFM3, PSKH2, MIR553, RTCA, ZNF623, ZC2HC1A, IL7, PKIA, ZNRF1, CTRB1, BCAR1, TERF1, E2F5, RBIS, SBSPON,
UBE2W, LY96, TMEM70, ELOC, STAU2-AS1, RPL7, RDH10, PI15, NRBP2, PUF60, CRISPLD1, MIR937, CA13, SCRIB, SEC61A2, CA3, CA2, PEX2, ZFHX4-AS1, ZFHX4, TRIM21, WWP1, RMDN1, HEY1, ICE2,
MIR4664, SACK1H, IQANK1, GOLGA8EP, LOC441454, EXTL2, SLC30A7, S1PR1, DPH5, OR51E2, OR51D1, OR51E1, C11orf40, DENND5B-AS1, DHTKD1, HTR1B, JPH1, GDAP1, MIR5681A, MIR5681B, FLJ39080, MIR2052, LOC100130301, CNGB3, STAU2,
ZNF782, LOC100132781, CA1, EPPK1, LINC01558, TMEM67, LINC02906, HNF4G, RBM12B-AS1, RBM12B, CIBAR1, CCDC166, LINC02878, MAPK15, CDH17, GEM, SNX16, CHMP4C, SLC10A5, ZFAND1, IMPA1, MIR661, ATP6V0D2, PDP1, MIR378D2,
STMN2, DCAF4L2, CIBAR1-DT, IRAK1BP1, HMGN3-AS1, MMP16, HERC2P7, GPR88, LINC01349, VCAM1, SCX, HSF1, BOP1, DGAT1, CATSPERQ, SCRT1, TRIQK, SPRNP1, SYCE1, LINC00941, RAD54B, FSBP, EXOSC4, ZNF34, ZNF251,
SHARPIN, MAF1, CYC1, WDR97, PPP1R16A, GRINA, GPAA1, PARP10, SPATC1, OPLAH, LRRC24, LRRC14, C8orf82, ARHGAP39, RECQL4, SLC33A2, SLC7A13, GPT, ELOVL4, MIR548AO, TTK, DRAM1, ALG10B, OR52B4, ZNF707,
LOC100506082, SLC52A2, FBXL6, FABP5, SH3BGRL2, PMP2, ANXA2, OAS3, OAS2, PLEC, OAS1, RPH3A, MRPS28, FABP12, FABP4, FABP9, RIPK2, LDHB, GYS2, SLC39A4, VPS28, CPSF1, MIR939, MIR1234, SIGLEC14,
ADCK5, LCA5, PHIP, HMGN3, CDC14A, TONSL, FLJ46284, C8orf33, ZNF517, RPL8, COMMD5, ZNF7, ZNF250, IPO8, CAPRIN2, MIR5708, COL12A1, WASHC3, NUP37, MROH1, IGF1, PMCH, HGH1, PARPBP, FOXH1,
ZNF16, KIFC2, RNPC3, CNBD1, DENND5B, TBX5, TBX5-AS1, PAG1, PLBD2, LHX5, SDSL, SDS, DCSTAMP, TPD52, LRP12, TMED10P1, ZNF252P-AS1, OSGIN2, ZNF252P, FLJ13224, SINHCAF, GPIHBP1, CRABP1, LOC100288748, ZDHHC14,
LINC01621, ADGRB3, GNPTAB, CALB1, ZBTB10, LINC00534, REXO1L1P, RBM19, CFAP73, SLC8B1, DDX54, RITA1, DRC10, TPCN1, TBX3, TMTC1, DTX1, COL11A1, RUNX1T1, DPYS, PLEKHF2, ZFTRAF1, LOC100500773, GDF6, DECR1,
LOC100506804, COX7A2, MIR4661, OTUD6B, CDC50A, LY6E, LY6S-AS1, SLC26A7, RSPO2, DDX11-AS1, DDX11, ENY2, NUDCD1, INTS8, RIMS2, TMEM64, PIN1P1, RASAL1, BCKDHB, ZNF704, TSPYL5, NBN, CTHRC1, NDUFAF6, TP53INP1,
MIR3150B, MIR3150A, CCNE2, LINC01298, FZD6, SLC25A32, ADGRB1, JRK, PIP4P2, C8orf88, LYPD2, SLURP1, THEM6, ARC, GML, CYP11B1, PSCA, LOC100288181, LY6K, CYP11B2, LY6E-DT, ZFHX3, MYO6, MIR875, MIR599,
NECAB1, KLHL42, RPE65, DEPDC1, ESRP1, SENP6, COX6C, RGS22, TRHR, EIF3E, PTPN11, MIR3151, BAALC-AS1, BAALC-AS2, TSPAN11, DCAF13, MTDH, FILIP1, LY6H, HCCAT5, RNF19A, MIR1262, DIRAS3, WLS, OVCH1,
DPY19L4, PABPC1, CFAP418, SLEAR, ATP6V1C1, RPL30, SNORA72, EMC2, FBXO43, POLR2K, RIDA, LINC00051, MIR4472-1, TSNARE1, ERICH5, BAALC, LAPTM4B, KCNV1, KCNS2, MIR548D1, MIR548AA1, SYBU, PTHLH, IMPG1, PTDSS1,
ANKRD46, YWHAZ, GNG12-AS1, PYCR3, TIGD5, CPQ, GSDMD, C12orf71, SPAG1, POP1, MIR4471, AZIN1, MIR548A3, ZC3H3, KLF10, MIR5680, RRM2B, KCNB2, MAFA, CPNE8, RHPN1-AS1, RHPN1, MANSC4, MRPS35, REP15,
CCDC91, GFUS, TMEM74, NAPRT, ABRA, MATN2, MROH6, EEF1D, SNX31, ERGIC2, FAR2, ZNF706, NACA4P, ANGPT1, EBAG9, OSR2, MTERF3, RALYL, UBR5, PKHD1L1, SDC2, KCNQ5-AS1, PSMD7, ZNF696, ZFP41,
GLI4, STK3, MED21, TBC1D3B, VPS13B, MIR2053, ZFPM2, TOP1MT, ODF1, NIPAL2, TGFBR1, ALG2, SEC61B, ANP32B, COL15A1, SUDS3, TM7SF3, PPFIBP1, TDRD7, TMOD1, PPP3R2, RNF20, LOC286359, BHLHE41, GALNT12,
SNAPC4, BMAL2, HEMGN, TRMO, TRIM14, NANS, FOXE1, LYZL2, XPA, NCBP1, MAP3K8, KHDC1L, ENTR1, PMPCA, SLC71A3P, GJD4, PGAP4, DNLZ, CARD9, EEF1A1, SLC17A5, CD109, KHDC3L, OOEP, DDX43,
MIR4282, LINC00838, FGFR1OP2, INTS13, NRP1, TSTD2, ZEB1-AS1, CTSV, GAS2L1P2, CCDC180, GRIN3A, ACTG1P4, ITGB1, TMEFF1, CAVIN4, MIR920, ANKS6, FAHD2B, APBB1IP, FAM238B, FAM238A, PDSS1, GAD2, OXR1, RAB18,
C9orf163, MSANTD3, STK38L, KIF5B, MTPAP, SMC2, BAAT, ZNF189, MRPL50, ALDOB, SEC16A, FZD8, MIR4683, INPP5E, JCAD, PTF1A, EDF1, MAMDC4, PHPT1, LHX3, MSRB2, NRARP, CGAS, KHDC1, DPPA5,
SSPN, ARL5B, NSUN6, ERP44, STX17, SUGT1P4-STRA6LP-CCDC180, LOC100499484, TBC1D2, LRRC26, MIR3621, CORO2A, AMY2B, MASTL, YME1L1, ACBD5, LRRC37A6P, RASSF8-AS1, PTCHD3P1, TEX10, MSANTD3-TMEFF1, MYO3A, MIR602, RORA, PTCHD3, LCN8,
OR13C8, C8G, LCN12, FBXW5, MIR604, MIR4479, STX17-AS1, PTP4A3, MROH5, FAM86FP, TRAF2, OR13C4, OR13C3, OR13F1, PLPPR1, FAM90A1, LOC100130992, EBLN1, NCALD, MTO1, MIR938, LYZL1, ARHGAP12, AJM1, MIR4292,
ANAPC2, RNF208, TMEM203, NDOR1, CIMIP2A, RNF224, SLC34A3, CYSRT1, TUBB4B, TPRN, SSNA1, SMCO2, ARMC3, SPAG6, LOC100499489, CAPZA3, PLCZ1, ABI1, MIR4675, OR13D1, SLC39A12-AS1, LOC286367, OR13C9, NIPSNAP3A, NIPSNAP3B,
EHMT1, SLC39A12, DNAJC1, LOC100129138, RASSF8, MIR1915, MIR1915HG, GPR20, LINC01300, SKIDA1, FAM135B, MIR603, LCNL1, CLIC3, PTGDS, PAXX, DPP7, ZNF438, LCN15, DIPK1B, SNHG7, LOC100128593, LCN6, SNORA17A, SNORA17B,
LCN10, MAN1B1, CYLC2, KCNQ5, GRHL2, ANKRD26, GPR158-AS1, COMMD3, STPG3-AS1, STPG3, NELFB, OTUD1, TOR4A, TUBBP5, ZMYND19, ENTPD8, NSMF, DENND3, NOXA1, ARRDC1-AS1, ARRDC1, GABBR2, GRIN1, NEBL-AS1, MIR4674,
AGPAT2, EGFL7, MIR126, CACNB2, CHRAC1, RABL6, CCDC183, CCDC183-AS1, TMEM141

Low copy number (971):
GALNT17, RPS26P11, ZBTB16, HMGN5, GLIDR, CD8B, BET1, GNG11, TFPI2, GNGT1, MIR4652, MIR653, MIR489, HEPACAM2, PEG10, SGCE, CASD1, COL1A2, FZD1, LRRD1, CYP51A1, MTERF1, GATAD1, RBM48, PEX1,
MGC16142, SAMD9, SAMD9L, FAM133B, PDE7B, MIR3914-2, MIR3914-1, SLC25A40, DBF4, DPY19L2P4, SRI, STEAP4, TEX47, ASNS, MGC72080, DLX5, SEM1, MIR591, PDK4, PON2, SDHAF3, DLX6, DLX6-AS1, ASB4, MYH16,
ZSCAN25, TMEM225B, BRI3, TMEM130, BAIAP2L1, MIR3609, ZNF655, ATP5MF, CPSF4, ATP5MF-PTCD1, ARPC1B, SMURF1, ZBED8L, ZNF394, ZKSCAN5, PDAP1, PTCD1, BUD31, TP53TG1, ABCB4, CROT, TMEM243, GRM3, ABCB1, RUNDC3B,
STEAP1, OCM2, TRRAP, NPTX2, GNAT3, GNAI1, ZNF3, ZKSCAN1, ZSCAN21, OR2AE1, TRIM4, GJC3, AZGP1, AZGP1P1, CYP3A5, CYP3A7, HGF, MIR5692C2, CYP3A43, CYP3A4, CD36, CYP3A7-CYP3A51P, EPO, GPC2, GNB2,
PVRIG, POP7, GIGYF1, PILRA, PILRB, OR2F1, PPP1R35, ZCWPW1, MEPCE, GAL3ST4, TSC22D4, STAG3, MIR4658, TRAPPC14, CASTOR3P, SPACDR, LAMTOR4, NYAP1, PMS2P1, SPDYE3, OR2F2, TFR2, MOSPD3, ACTL6B, PCOLCE,
TRIP6, SLC12A9, UFSP1, SRRT, EPHB4, ZNHIT1, MOGAT3, CLDN15, PLOD3, FIS1, NAT16, MIR4653, AP1S1, ACHE, SERPINE1, VGF, MUC17, MUC12, TRIM56, OR6B1, MAGI2-AS3, PHTF2, TMEM60, TAS2R60, FAM131B,
ZYX, TAS2R41, OR6V1, KEL, OR6W1P, SOFU1, TRPV5, OR9A2, EPHA1, EPHB6, TAS2R40, TMEM139, GSTK1, CASP2, ZNF789, CLCN1, SAP25, FBXO24, LRCH4, PCOLCE-AS1, OR2A25, OR2A12, OR2A2, OR2A14, OR2A5,
ARMC10, RPL19P12, NAPEPLD, LINC01004, LHFPL3-AS1, KMT2E-AS1, LHFPL3-AS2, SH2B2, MIR4285, LOC100289561, SPDYE6, AGFG2, DLD, LAMB1, PNPLA8, CCDC71L, CBLL1, DNAJB9, THAP5, SLC26A4-AS1, DUS4L, PRKAR2B, PIK3CG, KMT2E, EFCAB10,
RINT1, HBP1, TPM3, MRPS33, OR9A4, PRSS37, CLEC5A, NDUFB2, NDUFB2-AS1, ADCK2, CLEC2L, KDM7A-DT, KLRG2, FMC1, TMEM213, ZC3HAV1L, IFT56, KDM7A, LUC7L2, LOC100129148, FMC1-LUC7L2, ZC3HAV1, TRIM24, SVOPL, MKRN1,
PSMC2, PMPCB, SLC26A5, DNAJC2, SHE, UBE2Q1, TDRD10, MIR490, MIR4468, AKR1D1, TMEM248, GTF2IRD1P1, SBDS, RABGEF1, ASL, GUSB, VKORC1L1, LOC493754, SNORA22, CCT6A2P, STAG3L4, PMS2P4, GPR22, LINC00174, LRRC17,
TAS2R38, LOC100630923, ORAI2, PRKRIP1, UBN2, FBXL13, MOXD2P, PRSS58, MACROD2, MIR5707, MIR595, PON3, PPP1R9A, TBL2, MLXIPL, BCL7B, VPS37D, LIMK1, FKBP6, METTL27, CLDN4, BICDL3P, ABHD11, CLDN3, ELN,
FZD9, TMEM270, LAT2, EIF4H, GTF2IRD1, SPDYE7P, MIR590, TRIM50, PON1, NSUN5, SBDSP1, NOBOX, TRIM74, TRIM73, STAG3L1, CASTOR2, NSUN5P1, NCF1C, SSC4D, YWHAG, ARPC1A, RSBN1L, MIR153-2, FGL2, CTAGE6,
LINC01000, MDFIC, TMEM229A, HYAL6P, HYAL4, NDUFA5, TAS2R16, LMOD2, ASB15, SPAM1, FEZF1, FEZF1-AS1, ANKRD7, ST7-OT3, ST7-OT4, ST7-AS1, CAPZA2, WNT2, ASZ1, CAV2, CAV1, GPR85, SMIM30, TMEM168, LSMEM1,
MIR3666, IFRD1, ST7-AS2, LOC154872, KIAA1549, EIF3IP1, TES, DNAJB6, PODXL, FAM180A, CYREN, TMEM140, LUZP6, MTPN, STRA8, CALD1, AKR1B1, BPGM, PTGER4P2-CDK2AP2P2, AKR1B15, AKR1B10, FLJ40288, CLDN12, KRIT1, ANKIB1,
CALCR, PRRX2, VPS50, AKAP9, STEAP2, STX1A, DNAJC30, MIR4284, BUD23, LINC00996, ZNF775, REPIN1, LOC728743, RARRES2, GIMAP7, GIMAP6, LRRC61, ZBED10P, GIMAP4, GIMAP8, GIMAP1, GIMAP1-GIMAP5, TMEM176B, GIMAP5, TMEM176A,
ZNF467, KRABD3, GIMAP2, KCNH2, ZNF777, SSPOP, ZNF746, ZNF783, ZNF212, ASIC3, ABCB8, ZNF786, ZNF425, LOC100506136, TMUB1, ZNF398, TECPR1, KPNA7, ELAPOR2, DMTF1, ACTR3C, RNY4, COPS6, PICSAR, LINC00163,
MBLAC1, CNPY4, SSR4P1, RPL13AP17, MAGI2-AS2, TRPV6, WNT16, RBM28, IMPDH1, PRRT4, CPED1, ING3, MGC27345, TSPAN12, HILPDA, SRPK2, PMS2P9, LINC00689, LEP, SLC37A3, SLC26A3, LINC02903, CDHR3, PAX4, FSCN3,
ARF5, GCC1, MIR129-1, BCAP29, ZNF800, MIR592, SLC26A4, MIR593, ATXN7L1, LRRC4, MIR3907, WDR86-AS1, CRYGN, GBX1, WDR86, RHEB, ASB10, SMARCD3, CHPF2, MIR671, ABCF2, TAS2R4, TAS2R3, TAS2R5, SSBP1,
SND1-IT1, WEE2, DENND11, WEE2-AS1, MYL10, ATP6V0A4, DENND2A, SPDYE5, PMS2P3, GARIN1A, POM121C, ATP6V1F, KCP, LOC100130705, RNA5SP244, MIR96, MIR183, MIR182, UBE2H, SMKR1, CCL26, IRF5, OPN1SW, CALU, CCDC136,
HSPB1, RHBDD2, MIR4651, NRF1, ORC5, CCL24, SNORA14A, POR, TMEM120A, MDH2, SMO, TSPAN33, HIP1, LOC407835, TNPO3, TPI1P2, STYXL1, STRIP2, UPK3B, LOC100130880, CREB3L2, CNPY1, SHH, EN2, PRKAG2-AS1,
INSIG1, PAXIP1-DT, HTR5A-AS1, FABP5P3, LINC01003, GALNT11, KLHDC10, SSMEM1, CPA2, TMEM209, COG5, SYPL1, CRCP, SEMA3D, C7orf33, KCTD7, MESTIT1, MIR335, CPA1, CEP41, MEST, KLF14, CPA5, TSGA13, COPG2,
MIR29B1, MIR29A, C18orf61, TPST1, INTS4P2, GTF2IRD2B, PMS2P5, STAG3L2, RCC1L, LOC93432, AHCYL2, TAF6, ARHGEF5, OPHN1, ESYT2, IFNA8, IFNA1, CCT6A3P, LOC285889, MNX1-AS1, MNX1, RNF32, RNF32-DT, LINC00244, LMBR1,
SLC25A13, RFC2, NCF1B, STAG3L3, GTF2IRD2P1, WASL, NSUN5P2, LOC541473, IFNE, MIR31, ZP3, OR4C12, OR4C13, TJP1, CCDC146, GSAP, APTR, TAC1, GTF2I, TRIM64C, PPP1R3A, RNF148, RNF133, RAB19, GRIK1-AS1,
LAMB4, IQUB, CFTR, SLC13A1, UBE3C, POT1, PTN, STMP1, CTTNBP2, PDIA4, FOXP2, WDR91, AGBL3, SLC35B4, LOC349160, ATG9B, CDK6, CFAP69, AOC1, ZNF282, LOC155060, FASTK, BHLHA15, SEMA3C, SLX9,
ZNF117, DTX2P1-UPK3BP1-PMS2P11, NUB1, AGK, CHRM2, FLNC, XRCC2, HTR5A, PAXIP1, PAXIP1-AS2, CPA4, ZC3HC1, ADAM22, LOC441242, CUL1, PIP, TAS2R39, BRAF, ERV3-1, ZNF273, GTF2IRD2, NCF1, ZNF277, SEMA3E, BAZ1B,
GTPBP10, POM121, NCAPG2, AGAP3, PTPN12, KRTAP24-1, CLDN8, KRTAP25-1, CLDN17, LINC00307, KRTAP23-1, KRTAP27-1, MIR4327, KRTAP13-2, KRTAP26-1, KRTAP13-1, KRTAP13-3, KRTAP13-4, KRTAP15-1, DPY19L2P2, KRTAP19-6, KRTAP19-5, KRTAP19-1, KRTAP19-7, KRTAP19-3,
KRTAP19-4, KRTAP19-2, ACTR3B, MACROD2-AS1, CNOT4, AQP7P1, HIPK2, PTPRZ1, GPR37, MYO19, METTL2B, SLC13A4, FOLH1, CNTNAP2, ACTRT1, HDAC8, ZNF767P, DYNC2I1, GALNTL5, ATP6V0E2, MIR4508, MKRN3, NDN, ACAD11, NPHP3-ACAD11,
GRHPR, EBLN3P, SEMA3A, SND1, DGKI, AP4M1, LOC646813, LRWD1, POLR2J, ALKBH4, MIR5090, MIR4467, MIR548F4, ACOX3, CTAGE15, NOM1, CLIP2, SAMTOR, LOC100506585, AASS, CALN1, CADPS2, PLGRKT, TFEC, FDPSP2,
SLC4A2, CDK5, ZNF92, TRPC3, NHSL2, ADARB1, ATP6V0E2-AS1, ZNF862, MAGEL2, KCND2, NAMPT, SHROOM2, HLA-H, TYW1B, MIR4476, TRMT10B, EXOSC3, CACNA2D1, ST7, TPK1, TCAF2, PCLO, MTMR7, SLC12A1, DTX2,
PARP12, LINC-PINT, GARIN1B, LRGUK, HCG4B, AUTS2, EPHA1-AS1, GOLGA8S, ZBTB5, TOMM5, NCOA7, KMT2C, DYNC1I1, MIR93, MIR106B, MIR25, FAM95C, DLC1, TUSC1, TCAF1, LOC154761, CHCHD3, NOS3, MKLN1, FBXO10,
TBXAS1, EZH2, CSMD1, IGFBPL1, ALDH1B1, CDK14, DNASE1, FGF7P6, D21S2088E, FAM201A, LINC00308, NUP205, MIR548AI, POLR1E, CDKN2A-AS1, LSM8, RBM33, ZCCHC7, MCM7, ARHGEF35, DCAF10, LOC100506422, CUX1, ANKRD18A, MET,
SLC25A21, FAM3C, SLC25A51, TRAP1, PRSS3P2, FRMPD1, AQP7P3, NRCAM, LOC642929, PTPRD, SPRED2, LOC441601, OR11H1, CREBBP, RAPGEF6, EXOC4, IFT22, RELN, VIPR2, GRIK1-AS2, FGL1, LHFPL3, FAM185A, SLC25A33, CDKN2A,
NAT2, SRRM3, PRKAG2, POMZP3, LOC100133091, GOLGA6L1, NKX3-1, STC1, LZTS1, ATP6V1B2, INTS10, LPL, LZTS1-AS1, LOC100294145, MIR3156-3, NKX2-6, LOC100128993, SH2D4A, NAT1, PCM1, PDGFRL, LRRN3, DMRTA1, LOC286114, LRMDA,
SLC18A1, ASAH1, GRIK1, EYA2, MIR5692A1, TNFRSF19, ENTPD4, TNFRSF10A, R3HCC1, TNFRSF10A-DT, ANKRD20A11P, LOC100507156, MIR125B2, MIR99A, MIRLET7C, XPO7, NPM2, FGF17, DOK2, SFTPC, REEP4, LGI3, PHYHIP, POLR3D, MIR320A,
PIWIL2, MICAL2, LOC286059, PDLIM2, SORBS3, C8orf58, BIN3-IT1, FAM74A3, SPATA31A3, ZNF658, LINC01239, GFRA2, CHMP7, TNFRSF10D, HSPA13, POLR2J3, NUDT18, HR, DMTN, RHOBTB2, TNFRSF10B, LOC254896, DOCK4, SAMSN1-AS1, LOC388813,
ZAN, MTRNR2L6, RBM11, FHIP2B, SHB, EGR3, BMP1, SAMSN1, ABCC13, NRIP1, PPP3CC, KAZN, LINC00208, LMTK2, MTUS1, SLC35G5, MIR4660, PPP1R3B, USP17L3, ERI1, TDH, ME3, PDE4B, MIR124-1HG, MIR597,
MIR124-1, SLC7A2, DEFB135, SLC39A14, LIPI, TMEM178B, USP17L8, CLDN23, PTPN14, LOXL2, NEIL2, MIR1322, MIR598, FAM167A-AS1, FAM74A1, PRSS1, DEFB136, TPTE, MIR31HG, SOX7, PUS7, NCAM2, BIN3, OR11H12, INSL4,
PEBP4, NPSR1-AS1, C8orf74, RLN2, CCAR2, MTMR9, GATA4, INSL6, LOC642426, MFHAS1, TNFRSF10C, UPK3BL1, POLR2J2, MIR548I3, UHRF2, TPD52L3, IL33, RBMY2FP, TTTY5, RANBP6, MIR4665, MLANA, RASA4, TNKS, MIR101-2,
ELAVL2, CD274, LOC157273, TP63, LINC01242, CTSB, SPDYE2, SPDYE2B, BRD10, PRSS55, PTPRM, ERMP1, CNOT7, ZDHHC2, PLPP6, FGF20, CSGALNACT1, GLIS3-AS1, BLK, PINX1, RIC1

Gene list: LU99
A immortal human cell line cell that has the characteristics: Lung giant cell carcinoma cell line derived from human. TKG0495 (Deposited from Tohoku Univ.). (Cell Line Ontology, CLO_0050038)
